G1 to G0 transition
Macaca mulatta, Gene Ontology annotations

A cell cycle arrest process that results in arrest during G1 phase, whereupon the cell enters a specialized resting state known as G0 or quiescence.

Identifier: GO:0070314
Synonyms: establishment of cell quiescence; G1/G0 transition
Parent terms: is a cell cycle process
Child terms with annotated genes: G1 to G0 transition involved in cell differentiation (2)
Aspect: biological process
Evidence codes: IBA biological aspect of ancestor; IEA electronic annotation

Genes annotated directly (2):
- CYP27B1 (cytochrome P450 family 27 subfamily B member 1): involved in, IEA
- ECRG4 (ECRG4 augurin precursor): involved in, IBA

Further genes annotated to more specific terms (2):
CAPN3 ZNF503
